Gene set: MP:0000438 abnormal cranium morphology
Species: Mus musculus
Database: Enrichr library MGI Mammalian Phenotype 2017
Set type: genes associated with a phenotype

Genes (133):
- Gja1 (gap junction protein, alpha 1)
- Hhat (hedgehog acyltransferase)
- Mmp14 (matrix metallopeptidase 14 (membrane-inserted))
- Nabp2 (nucleic acid binding protein 2)
- Otx1 (orthodenticle homeobox 1)
- Cbfb (core binding factor beta)
- Duoxa2 (dual oxidase maturation factor 2)
- Lrp6 (low density lipoprotein receptor-related protein 6)
- Hspg2 (perlecan (heparan sulfate proteoglycan 2))
- Ssbp3 (single-stranded DNA binding protein 3)
- Lama2 (laminin, alpha 2)
- Bbx (bobby sox HMG box containing)
- Dnm3os (dynamin 3, opposite strand)
- Ifitm5 (interferon induced transmembrane protein 5)
- Shh (sonic hedgehog signaling molecule)
- Runx3 (runt related transcription factor 3)
- Cited2 (Cbp/p300-interacting transactivator, with Glu/Asp-rich carboxy-terminal domain, 2)
- Pfas (phosphoribosylformylglycinamidine synthase (FGAR amidotransferase))
- Stra6 (stimulated by retinoic acid gene 6)
- Hydin (HYDIN, axonemal central pair apparatus protein)
- Col11a2 (collagen, type XI, alpha 2)
- Cpap (centrosome assembly and centriole elongation protein)
- Phex (phosphate regulating endopeptidase homolog, X-linked)
- Rpgrip1l (Rpgrip1-like)
- Pax9 (paired box 9)
- Col18a1 (collagen, type XVIII, alpha 1)
- Dlx5 (distal-less homeobox 5)
- Myh10 (myosin, heavy polypeptide 10, non-muscle)
- Ttc28 (tetratricopeptide repeat domain 28)
- Pth (parathyroid hormone)
- Smoc1 (SPARC related modular calcium binding 1)
- Col2a1 (collagen, type II, alpha 1)
- Thrb (thyroid hormone receptor beta)
- Ddr2 (discoidin domain receptor family, member 2)
- Gmds (GDP-mannose 4, 6-dehydratase)
- Cyb561 (cytochrome b-561)
- Pthlh (parathyroid hormone-like peptide)
- Jam3 (junction adhesion molecule 3)
- Kars1 (lysyl-tRNA synthetase 1)
- Casp3 (caspase 3)
- Fanca (Fanconi anemia, complementation group A)
- Prkg2 (protein kinase, cGMP-dependent, type II)
- Psip1 (PC4 and SFRS1 interacting protein 1)
- Slc38a10 (solute carrier family 38, member 10)
- Tfap2a (transcription factor AP-2, alpha)
- Slc4a4 (solute carrier family 4 (anion exchanger), member 4)
- Csnk1g3 (casein kinase 1, gamma 3)
- Ctnnbip1 (catenin beta interacting protein 1)
- Kat6b (K(lysine) acetyltransferase 6B)
- Msx1 (msh homeobox 1)
- Ide (insulin degrading enzyme)
- Fgfr3 (fibroblast growth factor receptor 3)
- Nisch (nischarin)
- Npr2 (natriuretic peptide receptor 2)
- Stk36 (serine/threonine kinase 36)
- Anxa1 (annexin A1)
- Mmp2 (matrix metallopeptidase 2)
- Lmnb1 (lamin B1)
- Lmna (lamin A)
- Ctnnb1 (catenin beta 1)
- Cdk5rap2 (CDK5 regulatory subunit associated protein 2)
- Fgfr2 (fibroblast growth factor receptor 2)
- Bmp5 (bone morphogenetic protein 5)
- Tbx1 (T-box 1)
- Rpl38 (ribosomal protein L38)
- Daam2 (dishevelled associated activator of morphogenesis 2)
- Slc25a21 (solute carrier family 25 (mitochondrial oxodicarboxylate carrier), member 21)
- Dlx1as (distal-less homeobox 1, antisense)
- Otx2 (orthodenticle homeobox 2)
- Ddr1 (discoidin domain receptor family, member 1)
- Nkx3-2 (NK3 homeobox 2)
- Satb2 (special AT-rich sequence binding protein 2)
- Kras (Kras proto-oncogene, GTPase)
- Ank (progressive ankylosis)
- Kif14 (kinesin family member 14)
- Dnase1l2 (deoxyribonuclease 1-like 2)
- Itgb1bp1 (integrin beta 1 binding protein 1)
- Apaf1 (apoptotic peptidase activating factor 1)
- Ednra (endothelin receptor type A)
- Ift80 (intraflagellar transport 80)
- Prrx1 (paired related homeobox 1)
- Gsc (goosecoid homeobox)
- Nxn (nucleoredoxin)
- Eml1 (echinoderm microtubule associated protein like 1)
- Dusp6 (dual specificity phosphatase 6)
- Dnmt3b (DNA methyltransferase 3B)
- Zic3 (zinc finger protein of the cerebellum 3)
- Tcof1 (treacle ribosome biogenesis factor 1)
- Rhobtb3 (Rho-related BTB domain containing 3)
- Hoxa2 (homeobox A2)
- Grhl2 (grainyhead like transcription factor 2)
- Tmem132a (transmembrane protein 132A)
- Gldc (glycine decarboxylase)
- Setd5 (SET domain containing 5)
- Axin2 (axin 2)
- Foxg1 (forkhead box G1)
- Idua (iduronidase, alpha-L)
- Pgap1 (post-GPI attachment to proteins 1)
- Sra1 (steroid receptor RNA activator 1)
- Cdo1 (cysteine dioxygenase 1, cytosolic)
- Htt (huntingtin)
- Six3 (sine oculis-related homeobox 3)
- Wnt9a (WNT family member 9A)
- Ids (iduronate 2-sulfatase)
- Kat14 (lysine acetyltransferase 14)
- Wdr19 (WD repeat domain 19)
- Col1a1 (collagen, type I, alpha 1)
- Rgma (repulsive guidance molecule family member A)
- Exoc3l2 (exocyst complex component 3-like 2)
- Nsun2 (NOL1/NOP2/Sun domain family member 2)
- Hat1 (histone aminotransferase 1)
- Sp3 (trans-acting transcription factor 3)
- Irf6 (interferon regulatory factor 6)
- Chuk (conserved helix-loop-helix ubiquitous kinase)
- Tmco1 (transmembrane and coiled-coil domains 1)
- Hras (Hras proto-oncogene, GTPase)
- Hyal2 (hyaluronoglucosaminidase 2)
- Dlx2 (distal-less homeobox 2)
- Sox11 (SRY (sex determining region Y)-box 11)
- Ptch1 (patched 1)
- Dll3 (delta like canonical Notch ligand 3)
- Bmper (BMP-binding endothelial regulator)
- Eya1 (EYA transcriptional coactivator and phosphatase 1)
- Ndst1 (N-deacetylase/N-sulfotransferase (heparan glucosaminyl) 1)
- Agap1 (ArfGAP with GTPase domain, ankyrin repeat and PH domain 1)
- Runx2 (runt related transcription factor 2)
- Ltbp1 (latent transforming growth factor beta binding protein 1)
- Fbln1 (fibulin 1)
- Ror2 (receptor tyrosine kinase-like orphan receptor 2)
- Cyp27b1 (cytochrome P450, family 27, subfamily b, polypeptide 1)
- Bmp7 (bone morphogenetic protein 7)
- Ltbp3 (latent transforming growth factor beta binding protein 3)
- Foxh1 (forkhead box H1)
